Relations of Homo sapiens DUSP13B in curated interaction databases, through Pathway Commons

DUSP13B interacts with ACLY (BioGRID) [PMID 27432908]; ACOT9 (BioGRID) [PMID 27432908]; ACTR10 (BioGRID) [PMID 27432908]; ACTR1A (BioGRID) [PMID 27432908]; ACTR1B (BioGRID) [PMID 27432908]; ACVR1 (BIND) [PMID 15761153]; AHCYL1 (BioGRID) [PMID 28675297]; AK6 (BioGRID) [PMID 27432908]; AKT1 (BioGRID) [PMID 27432908]; ANKRD28 (BioGRID) [PMID 28675297]; ATXN1 (BioGRID) [PMID 29852174]; CACYBP (BioGRID) [PMID 27432908]; CALCOCO1 (IntAct/BioGRID) [PMID 25416956, 32296183]; CALR (BioGRID) [PMID 27432908]; CARD9 (IntAct/BioGRID) [PMID 25416956, 32296183]; CCDC85B (IntAct/BioGRID/HPRD) [PMID 16189514]; CCS (BioGRID) [PMID 27432908]; CNN3 (BioGRID) [PMID 27432908]; COPS8 (BioGRID) [PMID 27432908]; CPOX (BioGRID) [PMID 27432908]; CSTB (BioGRID) [PMID 27432908]; DCTN1 (BioGRID) [PMID 27432908]; DCTN2 (BioGRID) [PMID 27432908]; DCTN3 (BioGRID) [PMID 27432908]; DCTN4 (BioGRID) [PMID 27432908].
DUSP13B interacts with DCTPP1 (BioGRID) [PMID 27432908]; DHRS4 (BioGRID) [PMID 27432908]; DICER1 (BioGRID) [PMID 28675297]; DLST (BioGRID) [PMID 27432908]; DNPEP (BioGRID) [PMID 27432908]; DOCK7 (BioGRID) [PMID 27432908]; DUSP12 (BioGRID) [PMID 27432908]; DUSP3 (BioGRID) [PMID 27432908]; DUSP4 (BioGRID) [PMID 27432908]; DUT (BioGRID) [PMID 27432908]; EIF5A (BioGRID) [PMID 27432908]; EXOSC6 (BioGRID) [PMID 27432908]; EXOSC8 (BioGRID) [PMID 27432908]; FASN (BioGRID) [PMID 28675297]; FKBP10 (BioGRID) [PMID 27432908]; GAPVD1 (BioGRID) [PMID 27432908, 28675297]; GFM1 (BioGRID) [PMID 27432908]; GINS4 (BioGRID) [PMID 27432908]; GRB2 (BioGRID) [PMID 27432908]; HECTD1 (BioGRID) [PMID 28675297]; HLA-DRB5 (BioGRID) [PMID 27432908]; HOOK2 (IntAct/BioGRID) [PMID 25416956]; HSF2BP (IntAct/BioGRID) [PMID 32296183]; HSPD1 (BioGRID) [PMID 28675297]; INCA1 (IntAct/BioGRID) [PMID 32296183].
DUSP13B interacts with ISCA2 (BioGRID) [PMID 27432908]; KCTD6 (BioGRID) [PMID 27432908]; LACRT (BioGRID) [PMID 27432908]; LMNA (IntAct/BioGRID) [PMID 24623722, 25416956, 31515488, 32296183]; LRPPRC (BioGRID) [PMID 28675297]; MAPK1 (BioGRID) [PMID 28675297]; MIPOL1 (BioGRID) [PMID 27432908]; MTHFD2 (BioGRID) [PMID 27432908]; NACC1 (BioGRID) [PMID 27432908]; NAGLU (IntAct/BioGRID) [PMID 27880917]; NCOA2 (BioGRID) [PMID 27432908]; NFU1 (BioGRID) [PMID 27432908]; NT5DC2 (BioGRID) [PMID 27432908]; NUP107 (IntAct/BioGRID) [PMID 27880917]; NUP98 (IntAct/BioGRID) [PMID 27880917]; OTUB1 (BioGRID) [PMID 27432908]; OTUD5 (BioGRID) [PMID 27432908]; P4HB (BioGRID) [PMID 27432908]; PCMT1 (BioGRID) [PMID 27432908]; PDE4D (BioGRID) [PMID 27432908]; PDIA3 (BioGRID) [PMID 27432908]; PDIA6 (BioGRID) [PMID 27432908, 28675297]; PGAM1 (BioGRID) [PMID 27432908]; PITHD1 (BioGRID) [PMID 27432908]; PLEKHG4 (IntAct/BioGRID) [PMID 32296183].
DUSP13B interacts with PPA1 (BioGRID) [PMID 27432908]; PPA2 (BioGRID) [PMID 27432908]; PPP2CA (BioGRID) [PMID 28675297]; PPP2R1A (BioGRID) [PMID 28675297]; PPP2R2A (BioGRID) [PMID 28675297]; PPP6R2 (BioGRID) [PMID 28675297]; PPP6R3 (BioGRID) [PMID 28675297]; PRDX3 (BioGRID) [PMID 27432908]; PRDX4 (BioGRID) [PMID 28675297]; PRDX5 (BioGRID) [PMID 27432908]; PRDX6 (BioGRID) [PMID 27432908]; PSME3 (BioGRID) [PMID 28675297]; PTPN11 (BioGRID) [PMID 27432908]; RPGRIP1L (IntAct/BioGRID) [PMID 27880917]; RPL36 (BioGRID) [PMID 27432908]; SDHB (BioGRID) [PMID 27432908]; SERPINB6 (BioGRID) [PMID 27432908]; SH2B2 (IntAct/BioGRID) [PMID 32296183]; SHCBP1 (BioGRID) [PMID 28675297]; SMURF1 (BIND/HPRD) [PMID 15761153]; STIP1 (BioGRID) [PMID 28675297]; TGFBR1 (BIND) [PMID 15761153]; TRAF1 (IntAct/BioGRID) [PMID 32296183]; TXN (BioGRID) [PMID 27432908]; TXNDC5 (BioGRID) [PMID 27432908, 28675297].
DUSP13B interacts with UBA5 (BioGRID) [PMID 27432908]; USP47 (BioGRID) [PMID 28675297]; WARS1 (BioGRID) [PMID 27432908]; WDR45B (BioGRID) [PMID 27432908]; ZRANB1 (IntAct/BioGRID) [PMID 32296183].